Structure: cartilage element
Species: Danio rerio
Database: Alliance of Genome Resources curated wild-type expression
Description: Skeletal element that is composed of cartilage tissue and may be permanent or transient.
Identifier: ZFA:0001501
Synonyms: cartilages
Parent terms: is a skeletal element
Child terms with annotated genes: postcranial axial cartilage (4); cranial cartilage (205); paired fin cartilage (47); chondroblast (6); chondrocyte (25)
Aspect: zebrafish anatomy

Genes expressed here (14):
- scinlb (scinderin like b): (Larval:Day 6, RNA in situ) PMID:19681161
- col6a4a (collagen, type VI, alpha 4a): (Adult, RT-PCR) PMID:31882701
- col11a2 (collagen, type XI, alpha 2): (Hatching:Long-pec, RNA in situ) PMID:19638309
- col18a1a (collagen type XVIII alpha 1 chain a): (Larval:Protruding-mouth, RNA in situ) PMID:19895802
- mir27a (microRNA 27a): (Larval:Protruding-mouth, RNA in situ) PMID:28625871; (Hatching:Long-pec, RNA in situ) PMID:28625871
- matn1 (matrilin 1): (Larval:Protruding-mouth, immunohistochemistry) PMID:24293366
- col6a2 (collagen, type VI, alpha 2): (Adult, RT-PCR) PMID:31882701
- col6a3 (collagen, type VI, alpha 3): (Adult, RT-PCR) PMID:31882701
- col6a1 (collagen, type VI, alpha 1): (Adult, RT-PCR) PMID:31882701
- csgalnact2 (chondroitin sulfate N-acetylgalactosaminyltransferase 2): (Pharyngula:Prim-25, RNA in situ) PMID:23703795; (Hatching:Long-pec, RNA in situ) PMID:23703795
- col6a4b: (Adult, RT-PCR) PMID:31882701
- rnu6ataca: (Adult, RNA in situ) PMID:18022366
- rnu2: (Adult, RNA in situ) PMID:18022366
- rnu12 (RNA, U12 small nuclear): (Adult, RNA in situ) PMID:18022366

Further genes annotated to more specific terms (239):
tnfrsf1b, pkd1l2b, ltbp1, dcn, chpfa, gata3, spp1, pthlha, foxc1b, hdac4, mt2, sox9a, nog3, smc3, sgms2a, ccn1, chst3a, tnmd, col9a3, fgfr2, ddr2a, pdcd6, tfe3b, slc5a12, irf6,
prg4b, atoh8, adamts15a, barx1, gdf5, tln1, ssr3, sec23a, dpt, hoxa10b, chst7, slc5a8l, shox, chsy3, xylt1, pitx2, sgms2b, dact1, pkd1l2a, clcn7, dact2, adarb1a, dlx6a, col1a1a, smc1al,
cacna1c, dselb, nos2b, col2a1b, kdm6a, tbx5a, ucmab, tgfb3, gnav1, dnmt3ab, jun, pitx3, gna13b, satb2, calua, sost, elf3, perp, chst12a, emilin1b, thbs4b, sec24d, tmem38b, esrp2, vdra,
hoxa11b, six1b, enpp2, lgr4, ccn2a, hspa8, wwp2, plce1, ikzf5, brpf1, id1, pkd2l1, nfybb, mir140, runx2b, sec31a, ctsk, dact3a, sparc, msmo1, wwtr1, bmper, nid2a, rspo2, serpinh1b,
ddr2b, rspo3, fbln2, nectin1a, lpar1, col15a1a, cnmd, myl2a, dlx4b, col11a1b, fli1, nr5a2, creb3l2, polr1c, cpn1, esrp1, ptch1, cog4, lgr6, shhb, pthlhb, nkx3-2, pkd1a, sox9b, acana,
ucmaa, ptch2, runx3, fjx1, sp7, col2a1a, dlx3b, ankdd1b, churc1, omd, st3gal4, pwp2h, mb, nectin1b, col9a2, pcna, disc1, col27a1b, crispld1b, wnt5b, dlx5a, fzd8a, chst11, col5a1, sox10,
rad21a, col27a1a, col11a1a, hoxa9b, htt, casr, plxnb2a.1, sesn1, chpf2, pappaa, dym, dchs2, eif3ea, runx2a, papss2b, zfhx4, fam20b, gdf6a, ihha, sema3d, fgfr3, foxe1, bhlhe41, hand2, gli3,
hspb1, chst14, cyp26b1, iqgap1, pds5b, frk, ccnd1, axin2, uxs1, mgp, ptgdsb.1, rargb, neurod1, shha, ctnnd1, etv5b, si:ch211-204c21.1, dlx4a, dlx2a, eef1a1l1, fkbp10b, hspa12b, myo1cb, mustn1b, ptpn2b,
cyp26a1, trpv4, matn4, adam12b, mkxa, zfhx3b, ponzr1, col22a1, epyc, bglap, dlx1a, cobll1b, fat3a, wls, ihhb, gpc4, rrbp1b, hoxa13b, pkd2, gsc, ccn2b, col1a2, enox1, loxl3b, mir214a,
grip2b, dre-mir-183, fxyd3, col10a1a, cacnb4b, mcf2la, tgds, csgalnact1a, sec13, gja1b, dlx2b, wnt9a, ids, plod3
